Organism: Homo sapiens
Source: Harmonizome dataset HMDB Metabolites of Enzymes
Set type: metabolite
Association: protein-metabolite associations by manual literature curation
Measurement: association by literature curation

Genes (34):
MOGAT2, LIPE, APOA5, MTTP, CES1, PNPLA3, CPT2, APOA4, DGAT2, APOC3, DGAT1, SLC27A1, APOB, MOGAT3, LIPC, CPT1B, P4HB, LIPA, MGLL, PLB1, CETP, PNLIP, CPT1A, PNPLA4, CD36,
APOA1, PNLIPRP2, PNLIPRP1, LIPG, CEL, LPL, MOGAT1, APOE, LIPF

Gene set: TG(18:1(11Z)/20:5(5Z,8Z,11Z,14Z,17Z)/20:4(5Z,8Z,11Z,14Z))
Link: http://www.hmdb.ca/metabolites/HMDB49628
